# MIR1258 (microRNA 1258)

Organism: Homo sapiens
Source: LncTarD

Negatively regulated targets (1):
- LINC01278 (long independently transcribed non-coding RNA 1278): Hepatocellular carcinoma, sponge, cell invasion(-);cell migration(-); PMID 32372060
